Organism: Homo sapiens
Source: ChEA3, ARCHS4 co-expression library
Content: the 300 genes whose expression follows the factor's most closely across public RNA-seq samples

Co-expressed genes (300):
MCL1 SBNO2 PFKFB3 SOCS3 ELF4 CEBPB CSRNP1 MYH9 EHBP1L1 MYO9B BCL3 MEF2D MAPKAPK2 TNIP1 TRIM25 ARAP1 TLN1 ZBTB7B NFKB2 FBRS STAT6 ITPRIP METRNL RNF19B KLF13
ETS2 MAFK NOTCH2 PIM3 PER1 FLNA BHLHE40 LRP10 LAMP1 EMILIN2 PLXNB2 RAPGEF1 FURIN NBEAL2 FMNL1 MAN2B1 TNFRSF1B AHNAK AHR IQGAP1 SMCR8 ARHGEF2 NIBAN2 KDM6B PLEKHM2
IGF2R LILRB2 CIC DNM2 TNFRSF1A EFHD2 RELT CHMP4B NAMPT MYADM SLC6A6 TFE3 SH3BP2 RXRA GRN TCIRG1 MINK1 AP5B1 KHNYN THBD CHPF2 MVP B4GALT5 OGFR PSAP
PPP1R18 PNPLA6 MSN FLII KDM2A MGAT1 SIRPA C5AR1 EHD1 TBC1D2B ESYT2 TNRC18 GRK2 BCL9L ADGRE5 TLR4 LASP1 IFFO2 EMP1 GRINA PICALM TGFBR2 TTC7A ARHGEF11 RIN3
MYO15B PLEC VASP ITGB2 SLC16A3 GNAI2 TGFB1 INPPL1 RARA MLLT6 SUN2 PXN CTSZ DENND3 LENG8 ISY1-RAB43 ZYX ZC3H12A ELL ZDHHC5 NCOR2 IL4R PLXND1 ADAM8 MAP3K3
PIEZO1 RAB35 ZSWIM8 MED13L ABCC1 LATS2 SRC ACSL1 TICAM1 PLCB2 ICAM1 PLAUR CAST CTSS NUCB1 TNFAIP2 STAT3 ZFP36 PTGS2 ANXA11 RAB5C TMEM259 ITGAX MYOF PPTC7
PPP1R12C EML3 KCNQ1 SPSB1 TAMALIN PPP1R9B FAM120A GNS KMT2D GAA OSCAR TGOLN2 LCP2 TYK2 RPS6KA4 HCK HLX GAK STK10 SDF4 ARRB2 WDR1 MMP14 CD93 NCF2
SUPT6H SEC16A ERF PLEKHO2 GRAMD1A HELZ2 CD68 CEBPD ADCY7 GMIP OGFRL1 PLEKHM1 PTPN1 FGR PML ATP13A3 ERGIC1 ECE1 PTPRJ IL13RA1 SPI1 LILRB3 SKI CSNK1D H6PD
ATXN1L IL10RA CNOT12 REXO1 ZDHHC7 SLC15A3 TYMP PILRA SNX33 CD300E MXD1 ITGAM GNA15 UNC93B1 MPEG1 AMPD3 KLF4 NIBAN1 GAB2 CLCN7 SLC43A2 PCNX3 MAP3K11 SUMO2 ACTN4
CHST15 TRIM8 IL1R1 TAP2 HDAC7 ATXN7L3 PPARD LYN INF2 ZNF865 ARHGAP27 UPF1 TBC1D2 MARK2 RELB CHD3 JOSD1 LRP1 HK3 MAP7D1 ARHGEF1 WDR81 TLR2 TOM1 FOSB
NIPAL4 SRGN TPCN1 ATG2A NFKBIZ TRIP10 FCGR2C ABCD1 GNB2 STX11 KLF5 PIK3R5 SRRM2 MICALL1 PPP1R15B PPP6R1 TBC1D9B LIMK2 PITPNM1 LGALS9 SP1 DENND5A ITPKC IRAK3 MBD2
N4BP1 KDM5C SERTAD2 JUNB TLR8 CAPN2 BACH1 MOGS SH3BP1 DOCK2 NDST1 IL6R TLE3 ANAPC2 ADGRE2 IL17RA CTDSP1 WDTC1 OSMR SH3BP5L PRKCD ARHGAP4 ARHGDIA ACTN1 ENGASE

Transcription factor: FOSL2 (FOS like 2, AP-1 transcription factor subunit)
